# Compound E

Organism: Homo sapiens
Source: Probes & Drugs

Targets (6):
- APH1A (aph-1A gamma-secretase subunit): cellular pActivity 8.78
- NCSTN (nicastrin): cellular pActivity 8.78
- PSEN2 (presenilin 2): cellular pActivity 8.78
- APH1B (aph-1B gamma-secretase subunit): cellular pActivity 8.78
- PSEN1 (presenilin 1): cellular pActivity 8.78
- PSENEN (presenilin enhancer, gamma-secretase subunit): cellular pActivity 8.78
